Relations of Homo sapiens PUF60 in curated interaction databases, through Pathway Commons

PUF60 interacts with AAR2 (BioGRID) [PMID 28515276]; ABCA10 (HPRD) [PMID 10882074]; ABCC1 (BioGRID) [PMID 22939629]; ACE2 (BioGRID) [PMID 36057605]; ACTC1 (BioGRID) [PMID 30890647]; ADAR (BioGRID) [PMID 32433965]; ADARB1 (BioGRID) [PMID 32433965]; AGR2 (BioGRID) [PMID 30575818]; AIMP2 (BioGRID) [PMID 26344197]; AKAP9 (IntAct) [PMID 17353931]; ANG (IntAct) [PMID 28777577]; ANLN (BioGRID) [PMID 31586073]; APEX1 (BioGRID) [PMID 34079125]; AR (BioGRID) [PMID 35785414]; ARCN1 (BioGRID) [PMID 35831314]; ARGLU1 (IntAct/BioGRID) [PMID 26344197, 30698747, 33961781]; ARHGAP24 (BioGRID) [PMID 36168627]; ARL8A (IntAct/BioGRID) [PMID 25416956]; ASF1B (BioGRID) [PMID 35831314]; AXIN1 (IntAct/BioGRID) [PMID 26496610]; BAP1 (BioGRID) [PMID 35446349]; BARD1 (BioGRID) [PMID 22990118]; BIRC3 (BioGRID) [PMID 30948266]; BMI1 (IntAct) [PMID 34316702]; BMP4 (BioGRID) [PMID 27684187].
PUF60 interacts with BORCS5 (IntAct/BioGRID/HPRD) [PMID 16189514, 25416956]; BRD4 (BioGRID) [PMID 32416067, 35987950]; BRD7 (BioGRID) [PMID 30940648]; CACNA1A (IntAct/BioGRID) [PMID 21078624]; CAND1 (IntAct/BioGRID) [PMID 21145461]; CASC3 (BioGRID) [PMID 33961781]; CCNC (IntAct/BioGRID) [PMID 25416956]; CCNF (BioGRID) [PMID 36114006]; CCP110 (IntAct) [PMID 35709258]; CD101 (IntAct/HPRD) [PMID 16169070]; CD2BP2 (IntAct/BioGRID) [PMID 17353931]; CDH1 (BioGRID) [PMID 25468996]; CDK2 (BioGRID) [PMID 21319273]; CDK7 (BioGRID) [PMID 36042349]; CDKN1A (BioGRID) [PMID 23443559]; CEP135 (IntAct) [PMID 35709258]; CEP63 (IntAct) [PMID 35709258]; CFH (BioGRID) [PMID 34943047]; CFTR (IntAct) [PMID 36012204]; CHD3 (IntAct/BioGRID/HPRD) [PMID 16169070]; CHD4 (BioGRID) [PMID 28977666]; CHEK2 (IntAct/BioGRID) [PMID 23178491]; CHERP (BioGRID) [PMID 35831314]; CHMP4B (BioGRID) [PMID 31586073]; CIT (BioGRID) [PMID 31586073].
PUF60 interacts with CLK3 (BioGRID) [PMID 33961781]; CMBL (IntAct) [PMID 17353931]; COPS5 (IntAct/BioGRID) [PMID 21145461]; CPEB2 (BioGRID) [PMID 22157746]; CPSF6 (BioGRID) [PMID 22939629]; CRBN (BioGRID) [PMID 26990986]; CRNKL1 (BioGRID) [PMID 33961781]; CSAG1 (IntAct) [PMID 32761762]; CSAG2 (IntAct) [PMID 32761762]; CSAG3 (IntAct) [PMID 32761762]; CUL3 (IntAct/BioGRID) [PMID 21145461, 35563538]; CUL7 (BioGRID) [PMID 24711643]; CUTC (BioGRID) [PMID 35831314]; DDB1 (BioGRID) [PMID 22939629]; DDIT4L (IntAct/BioGRID) [PMID 32296183]; DDRGK1 (BioGRID) [PMID 32807901]; DDX23 (BioGRID) [PMID 34079125]; DDX3X (BioGRID) [PMID 17353931]; DDX46 (BioGRID) [PMID 33961781, 35831314]; DDX50 (BioGRID) [PMID 34133714]; DHX15 (BioGRID) [PMID 35831314]; DIAPH1 (BioGRID) [PMID 35831314]; DNAJC8 (BioGRID) [PMID 35831314]; DOT1L (BioGRID) [PMID 35850772]; DST (IntAct) [PMID 17353931].
PUF60 interacts with E2F4 (BioGRID) [PMID 35253629]; ECT2 (BioGRID) [PMID 31586073]; EED (BioGRID) [PMID 24457600]; EEF1A1 (BioGRID) [PMID 22939629]; EFTUD2 (BioGRID) [PMID 28515276]; EIF3H (BioGRID) [PMID 32269044]; EIF4G1 (IntAct) [PMID 23974796]; EIF4H (BioGRID) [PMID 22939629]; ELAC2 (IntAct/BioGRID) [PMID 17353931, 26344197]; EMC2 (BioGRID) [PMID 27342126]; EP300 (BioGRID) [PMID 30110629, 33742100]; ERG (BioGRID) [PMID 24591637]; ERP29 (BioGRID) [PMID 34133714]; EWSR1 (IntAct/BioGRID) [PMID 17353931]; FAF1 (BioGRID) [PMID 22863883]; FBXO7 (BioGRID) [PMID 27503909]; FBXW7 (BioGRID) [PMID 33658012]; FHL2 (IntAct/BioGRID) [PMID 18255255]; FN1 (IntAct/BioGRID) [PMID 19738201]; FOLR1 (BioGRID) [PMID 34185411]; FOXK2 (IntAct/BioGRID) [PMID 25609649]; FOXL1 (IntAct/BioGRID) [PMID 25609649]; FOXL2 (IntAct/BioGRID) [PMID 25609649]; FOXQ1 (IntAct/BioGRID) [PMID 25609649]; FTHL17 (IntAct/BioGRID) [PMID 32296183].
PUF60 interacts with FUBP1 (IntAct/DIP/BioGRID) [PMID 20711187, 29997244, 32296183]; FUBP3 (IntAct/DIP) [PMID 20711187]; G3BP1 (IntAct/BioGRID) [PMID 17353931]; GABARAP (IntAct) [PMID 20562859]; GABARAPL2 (IntAct) [PMID 20562859]; GAPDH (IntAct/BioGRID) [PMID 32814053, 35831314]; GBF1 (BioGRID) [PMID 31519766]; GPN1 (BioGRID) [PMID 17643375]; GRB7 (BioGRID) [PMID 32360748]; GSK3A (BioGRID) [PMID 27684187]; GUK1 (BioGRID) [PMID 31536960]; H1-2 (BioGRID) [PMID 18258596]; H3-3A (BioGRID) [PMID 22863883]; H3-3B (BioGRID) [PMID 22863883]; HDAC6 (IntAct/BioGRID) [PMID 23752268]; HDLBP (BioGRID) [PMID 36244648]; HERC2 (BioGRID) [PMID 29511261]; HEXIM1 (BioGRID) [PMID 29845934]; HIRIP3 (BioGRID) [PMID 22863883]; HMG20B (BioGRID) [PMID 35831314]; HNRNPA1 (BioGRID) [PMID 22446626, 34079125]; HNRNPA3 (IntAct/BioGRID) [PMID 17353931]; HNRNPC (IntAct/BioGRID) [PMID 17353931, 22939629]; HNRNPF (BioGRID) [PMID 26344197]; HNRNPH3 (BioGRID) [PMID 22939629].
PUF60 interacts with HNRNPL (IntAct/BioGRID) [PMID 17353931]; HNRNPM (BioGRID) [PMID 22939629, 35831314]; HSPA8 (BioGRID) [PMID 32687490]; HSPD1 (BioGRID) [PMID 22939629, 35831314]; HTT (IntAct) [PMID 32814053]; ID3 (IntAct/BioGRID) [PMID 18255255]; IFI16 (BioGRID) [PMID 31665637]; IGF2BP1 (IntAct/BioGRID) [PMID 17353931]; IGF2BP2 (IntAct/BioGRID) [PMID 17353931]; IGF2BP3 (IntAct/BioGRID) [PMID 17353931]; IK (BioGRID) [PMID 33961781]; ILF2 (BioGRID) [PMID 22939629]; ILK (IntAct/BioGRID) [PMID 17353931]; INO80B (BioGRID) [PMID 28561026]; INS (BioGRID) [PMID 32457219]; IQCN (IntAct/BioGRID) [PMID 25416956]; ITFG1 (BioGRID) [PMID 25437307]; JMJD6 (IntAct/BioGRID) [PMID 24498420, 28514442, 33961781]; JUN (IntAct) [PMID 25609649]; KHDC4 (IntAct/BioGRID) [PMID 25416956, 26871637, 32296183]; KHSRP (IntAct/BioGRID) [PMID 17353931]; KIF14 (BioGRID) [PMID 31586073]; KIF20A (BioGRID) [PMID 31586073]; KIF23 (BioGRID) [PMID 31586073]; KLC4 (IntAct/BioGRID) [PMID 26496610].
PUF60 interacts with LAMTOR3 (BioGRID) [PMID 22939629]; LARP7 (BioGRID) [PMID 29845934]; LRRK2 (BioGRID) [PMID 31046837]; MAP1B (BioGRID) [PMID 35777956]; MAP1LC3A (IntAct) [PMID 20562859]; MAPT (IntAct) [PMID 35063084]; MATR3 (BioGRID) [PMID 26344197]; MCM2 (BioGRID) [PMID 25963833]; MED28 (IntAct/BioGRID) [PMID 21516116, 25416956]; MEPCE (BioGRID) [PMID 29845934]; METTL14 (IntAct/BioGRID) [PMID 29507755]; METTL3 (IntAct/BioGRID) [PMID 29507755]; MIR1-1 (BioGRID) [PMID 28431233]; MIR1-2 (BioGRID) [PMID 28431233]; MIR106A (BioGRID) [PMID 28431233]; MIR106B (BioGRID) [PMID 28431233]; MIR107 (BioGRID) [PMID 28431233]; MIR10B (BioGRID) [PMID 28431233]; MIR122 (BioGRID) [PMID 28431233]; MIR128-1 (BioGRID) [PMID 28431233]; MIR128-2 (BioGRID) [PMID 28431233]; MIR138-2 (BioGRID) [PMID 28431233]; MIR140 (BioGRID) [PMID 28431233]; MIR141 (BioGRID) [PMID 28431233]; MIR143 (BioGRID) [PMID 28431233].
PUF60 interacts with MIR145 (BioGRID) [PMID 28431233]; MIR155 (BioGRID) [PMID 28431233]; MIR15A (BioGRID) [PMID 28431233]; MIR15B (BioGRID) [PMID 28431233]; MIR16-1 (BioGRID) [PMID 28431233]; MIR16-2 (BioGRID) [PMID 28431233]; MIR18A (BioGRID) [PMID 28431233]; MIR18B (BioGRID) [PMID 28431233]; MIR199A1 (BioGRID) [PMID 28431233]; MIR199A2 (BioGRID) [PMID 28431233]; MIR19A (BioGRID) [PMID 28431233]; MIR19B1 (BioGRID) [PMID 28431233]; MIR19B2 (BioGRID) [PMID 28431233]; MIR200A (BioGRID) [PMID 28431233]; MIR200B (BioGRID) [PMID 28431233]; MIR200C (BioGRID) [PMID 28431233]; MIR205 (BioGRID) [PMID 28431233]; MIR20A (BioGRID) [PMID 28431233]; MIR20B (BioGRID) [PMID 28431233]; MIR21 (BioGRID) [PMID 28431233]; MIR214 (BioGRID) [PMID 28431233]; MIR221 (BioGRID) [PMID 28431233]; MIR222 (BioGRID) [PMID 28431233]; MIR25 (BioGRID) [PMID 28431233]; MIR29A (BioGRID) [PMID 28431233].
PUF60 interacts with MIR29B1 (BioGRID) [PMID 28431233]; MIR29B2 (BioGRID) [PMID 28431233]; MIR29C (BioGRID) [PMID 28431233]; MIR31 (BioGRID) [PMID 28431233]; MIR34A (BioGRID) [PMID 28431233]; MIR34B (BioGRID) [PMID 28431233]; MIR34C (BioGRID) [PMID 28431233]; MIR363 (BioGRID) [PMID 28431233]; MIR429 (BioGRID) [PMID 28431233]; MIR451A (BioGRID) [PMID 28431233]; MIR7-2 (BioGRID) [PMID 28431233]; MIR9-1 (BioGRID) [PMID 28431233]; MIR9-3 (BioGRID) [PMID 28431233]; MIR92A1 (BioGRID) [PMID 28431233]; MIR92A2 (BioGRID) [PMID 28431233]; MIRLET7B (BioGRID) [PMID 28431233]; MIRLET7C (BioGRID) [PMID 28431233]; MIRLET7D (BioGRID) [PMID 28431233]; MIRLET7E (BioGRID) [PMID 28431233]; MIRLET7F2 (BioGRID) [PMID 28431233]; MIRLET7G (BioGRID) [PMID 28431233]; MIRLET7I (BioGRID) [PMID 28431233]; MOV10 (IntAct/BioGRID) [PMID 17353931]; MPV17 (BioGRID) [PMID 22939629]; MREG (BioGRID) [PMID 34133714].
PUF60 interacts with MRM3 (IntAct/BioGRID) [PMID 17353931]; MRPL38 (BioGRID) [PMID 33961781]; MYC (BioGRID) [PMID 35013218]; MYCBP2 (IntAct/BioGRID) [PMID 21653829]; MYCN (BioGRID) [PMID 35013218]; MYO18A (BioGRID) [PMID 26344197]; NAA40 (BioGRID) [PMID 33916271]; NCAPD3 (IntAct) [PMID 29028794]; NCBP3 (IntAct) [PMID 32960270]; NCL (BioGRID) [PMID 27049334]; NIBAN2 (BioGRID) [PMID 22863883]; NKX2-1 (BioGRID) [PMID 28192407]; NOP56 (BioGRID) [PMID 34079125]; NR2C2 (BioGRID) [PMID 30463901]; NTRK1 (BioGRID) [PMID 25921289]; NUCKS1 (BioGRID) [PMID 35831314]; NUDC (BioGRID) [PMID 22863883]; OBSL1 (BioGRID) [PMID 24711643]; OGT (BioGRID) [PMID 32994395]; OLA1 (IntAct/BioGRID) [PMID 17353931]; P4HB (IntAct/BioGRID) [PMID 17353931]; PABPC1 (IntAct/BioGRID) [PMID 17353931]; PABPC4 (IntAct/BioGRID) [PMID 17353931]; PAPOLA (BioGRID) [PMID 22863883]; PCBP1 (IntAct/BioGRID/HPRD) [PMID 16713569].
PUF60 interacts with PCBP3 (IntAct/BioGRID) [PMID 32296183]; PGR (IntAct) [PMID 33846359]; PHF5A (BioGRID) [PMID 35831314]; PIR (BioGRID) [PMID 33961781]; PKM (BioGRID) [PMID 35831314]; PLEKHA4 (BioGRID) [PMID 31091453]; PNN (BioGRID) [PMID 33961781]; POC5 (IntAct) [PMID 35709258]; PPM1G (BioGRID) [PMID 22863883]; PPME1 (BioGRID) [PMID 33961781]; PPP1R16A (IntAct/BioGRID/HPRD) [PMID 16169070]; PRC1 (BioGRID) [PMID 31586073]; PRKDC (BioGRID) [PMID 35831314]; PRKN (BioGRID) [PMID 35256949, 35509820, 35987950]; PRPF40A (BioGRID) [PMID 26344197, 33961781]; PRPF8 (BioGRID) [PMID 28515276]; PSMA3 (BioGRID) [PMID 22079093]; PTBP2 (IntAct/BioGRID) [PMID 22365833]; PTBP3 (IntAct) [PMID 22575643]; QRICH1 (IntAct/BioGRID) [PMID 25416956]; RAB2A (IntAct/BioGRID) [PMID 26496610]; RAD23B (IntAct/BioGRID) [PMID 25416956, 32296183]; RAF1 (BioGRID) [PMID 36244648]; RAP1GDS1 (IntAct/BioGRID) [PMID 21516116]; RBM17 (BioGRID) [PMID 35831314].
PUF60 interacts with RBM25 (BioGRID) [PMID 26344197]; RBM39 (BioGRID) [PMID 28302793]; RC3H1 (BioGRID) [PMID 30209976]; RC3H2 (BioGRID) [PMID 30209976]; RECQL4 (BioGRID) [PMID 29229926]; RNF113A (BioGRID) [PMID 35819319]; RNPS1 (IntAct/BioGRID) [PMID 17353931, 33961781]; RO60 (IntAct/BioGRID) [PMID 17353931, 22863883, 33961781]; RPL6 (BioGRID) [PMID 22939629]; RPS14 (BioGRID) [PMID 35831314]; RUFY1 (BioGRID) [PMID 35831314]; RYBP (IntAct) [PMID 34316702]; SAP30BP (IntAct/BioGRID/HPRD) [PMID 16189514, 18255255, 21516116, 22365833, 25416956, 32814053]; SARS2 (IntAct/BioGRID) [PMID 17353931]; SDCBP (IntAct/BioGRID) [PMID 25416956]; SF1 (IntAct/BioGRID) [PMID 26420826, 32296183, 34133714]; SF3A1 (BioGRID) [PMID 33961781, 35831314]; SF3A2 (IntAct/BioGRID) [PMID 12234937, 17332742, 35831314]; SF3A3 (IntAct/BioGRID) [PMID 17353931, 26344197, 35831314]; SF3B1 (IntAct/BioGRID) [PMID 17353931, 26344197, 35831314]; SF3B2 (BioGRID) [PMID 35831314]; SF3B3 (IntAct/BioGRID) [PMID 23974796, 35831314]; SF3B4 (BioGRID) [PMID 35831314]; SF3B5 (BioGRID) [PMID 35831314]; SF3B6 (BioGRID) [PMID 22939629, 35831314].
PUF60 interacts with SIAH1 (IntAct/BioGRID) [PMID 21516116, 21988832, 23208506, 25416956]; SIRT7 (BioGRID) [PMID 22586326]; SMNDC1 (BioGRID) [PMID 35831314]; SNRNP70 (BioGRID) [PMID 29802200]; SNRPA (BioGRID) [PMID 34133714]; SNRPA1 (BioGRID) [PMID 35831314]; SNRPB (BioGRID) [PMID 35831314]; SNRPB2 (BioGRID) [PMID 35831314]; SNRPD1 (BioGRID) [PMID 35831314]; SNRPD2 (BioGRID) [PMID 35831314]; SNRPD3 (BioGRID) [PMID 35831314]; SNRPE (BioGRID) [PMID 35831314]; SNRPF (IntAct/BioGRID) [PMID 22365833]; SNW1 (IntAct/BioGRID) [PMID 20467437]; SON (BioGRID) [PMID 22939629]; SOX2 (BioGRID) [PMID 34732716]; SREK1 (BioGRID) [PMID 26344197, 33961781]; SRPK1 (IntAct/BioGRID) [PMID 32707033, 33961781]; SRPK2 (IntAct/BioGRID) [PMID 32707033, 33961781]; SRPK3 (IntAct/BioGRID) [PMID 32707033]; SRRM1 (BioGRID) [PMID 16159877]; SRRM2 (BioGRID) [PMID 26344197, 33961781]; SRSF1 (BioGRID) [PMID 33961781, 35831314]; SRSF10 (BioGRID) [PMID 33961781]; SRSF11 (IntAct/BioGRID/HPRD) [PMID 10606266, 17353931, 25416956, 26344197, 32296183, 33961781 and 1 more].
PUF60 interacts with SRSF8 (BioGRID) [PMID 33961781]; SSB (IntAct/BioGRID) [PMID 17353931, 33961781]; STAU1 (BioGRID) [PMID 30948266]; STIP1 (BioGRID) [PMID 33239621]; STOM (IntAct/BioGRID) [PMID 17353931]; STUB1 (BioGRID) [PMID 36335869]; SUGP1 (BioGRID) [PMID 34133714]; SYNCRIP (IntAct/BioGRID) [PMID 17353931]; TADA2A (BioGRID) [PMID 20508642]; TAF2 (IntAct/BioGRID) [PMID 32296183]; TARS1 (BioGRID) [PMID 22863883]; TERF2IP (BioGRID) [PMID 34079125]; TH (IntAct/BioGRID) [PMID 32296183]; THRAP3 (BioGRID) [PMID 26344197, 33961781]; TIPRL (BioGRID) [PMID 35831314]; TMPO (BioGRID) [PMID 28902428]; TOP3B (BioGRID) [PMID 35748872]; TRA2A (BioGRID) [PMID 33961781]; TRAP1 (BioGRID) [PMID 35831314]; TRIM50 (BioGRID) [PMID 28431233]; TRIM67 (BioGRID) [PMID 36215168]; TRMT1 (BioGRID) [PMID 33961781]; TTN (IntAct/BioGRID) [PMID 17353931]; U2AF2 (IntAct/BioGRID/HPRD) [PMID 10866799, 16189514, 17353931, 22365833, 22939629, 25416956 and 3 more]; U2SURP (BioGRID) [PMID 35831314].
PUF60 interacts with UBE2A (BioGRID) [PMID 28031328]; UBE2I (BioGRID) [PMID 25416956]; UBE2K (IntAct/BioGRID) [PMID 26496610]; UBE2M (BioGRID) [PMID 28581483]; UBE2O (BioGRID) [PMID 36273042]; UBR5 (BioGRID) [PMID 31365120]; UBTFL1 (IntAct/BioGRID) [PMID 32296183]; UFL1 (BioGRID) [PMID 32807901]; UGP2 (IntAct/BioGRID) [PMID 17353931, 22863883]; UHRF2 (BioGRID) [PMID 27114453]; UPF1 (BioGRID) [PMID 33961781]; UPF2 (IntAct/BioGRID) [PMID 25416956]; USP10 (BioGRID) [PMID 32382008]; VIM (IntAct/BioGRID/HPRD) [PMID 16169070]; VPS29 (BioGRID) [PMID 22863883]; WDR5 (BioGRID) [PMID 33022573]; XPNPEP1 (BioGRID) [PMID 26344197]; YBX1 (BioGRID) [PMID 35831314]; YWHAG (IntAct/BioGRID/HPRD) [PMID 15324660, 17353931]; YWHAZ (BioGRID) [PMID 35831314]; ZC3H14 (BioGRID) [PMID 33961781]; ZG16 (IntAct/BioGRID) [PMID 25416956, 32296183]; ZNF207 (BioGRID) [PMID 26472760]; ZNF746 (BioGRID) [PMID 25315684]; ZRANB1 (BioGRID) [PMID 35944360].
PUF60 interacts with ZYX (BioGRID) [PMID 22863883].
PUF60 is in a complex with ACIN1 (CORUM) [PMID 12226669]; ALYREF (CORUM) [PMID 12226669]; AQR (CORUM) [PMID 12226669]; BCAS2 (CORUM) [PMID 12226669]; BUD13 (CORUM) [PMID 12226669]; BUD31 (CORUM) [PMID 12226669]; CACTIN (CORUM) [PMID 12226669]; CD2BP2 (CORUM) [PMID 12226669]; CDC40 (CORUM) [PMID 12226669]; CDC5L (CORUM) [PMID 12226669]; CDK12 (CORUM) [PMID 12226669]; CFAP20 (CORUM) [PMID 12226669]; CHERP (CORUM) [PMID 12234937]; CIRBP (CORUM) [PMID 12226669]; CPSF6 (CORUM) [PMID 12226669]; CRNKL1 (CORUM) [PMID 12226669]; CTNNBL1 (CORUM) [PMID 12226669]; CWC15 (CORUM) [PMID 12226669]; CWC22 (CORUM) [PMID 12226669]; DDX17 (CORUM) [PMID 12226669]; DDX23 (CORUM) [PMID 12226669]; DDX39B (CORUM) [PMID 12226669]; DDX3X (CORUM) [PMID 12226669]; DDX41 (CORUM) [PMID 12226669]; DDX46 (CORUM) [PMID 12226669, 12234937].
PUF60 is in a complex with DDX5 (CORUM) [PMID 12226669]; DHX15 (CORUM) [PMID 12226669, 12234937]; DHX16 (CORUM) [PMID 12226669]; DHX38 (CORUM) [PMID 12226669]; DHX8 (CORUM) [PMID 12226669]; DHX9 (CORUM) [PMID 12226669]; DNAJC8 (CORUM) [PMID 12226669, 12234937]; EFTUD2 (CORUM) [PMID 12226669]; EIF4A3 (CORUM) [PMID 12226669]; ESS2 (CORUM) [PMID 12226669]; HMG20B (CORUM) [PMID 12234937]; HSPD1 (CORUM) [PMID 12234937]; HTATSF1 (CORUM) [PMID 12226669]; IGF2BP3 (CORUM) [PMID 12226669]; IK (CORUM) [PMID 12226669]; ISY1 (CORUM) [PMID 12226669]; LSM2 (CORUM) [PMID 12226669]; LSM3 (CORUM) [PMID 12226669]; LSM4 (CORUM) [PMID 12226669]; LSM6 (CORUM) [PMID 12226669]; LSM7 (CORUM) [PMID 12226669]; LUC7L3 (CORUM) [PMID 12226669]; MAGOH (CORUM) [PMID 12226669]; MFAP1 (CORUM) [PMID 12226669]; MOV10 (CORUM) [PMID 12226669].
PUF60 is in a complex with MTREX (CORUM) [PMID 12226669]; NCBP1 (CORUM) [PMID 12226669]; NCBP2 (CORUM) [PMID 12226669]; NUDT21 (CORUM) [PMID 12226669]; PABPC1 (CORUM) [PMID 12226669]; PAXBP1 (CORUM) [PMID 12226669]; PHF5A (CORUM) [PMID 12234937]; PLRG1 (CORUM) [PMID 12226669]; PPIE (CORUM) [PMID 12226669]; PPIH (CORUM) [PMID 12226669]; PPIL1 (CORUM) [PMID 12226669]; PPIL2 (CORUM) [PMID 12226669]; PPIL3 (CORUM) [PMID 12226669]; PPM1G (CORUM) [PMID 12226669]; PPWD1 (CORUM) [PMID 12226669]; PRP4K (CORUM) [PMID 12226669]; PRPF18 (CORUM) [PMID 12226669]; PRPF19 (CORUM) [PMID 12226669]; PRPF3 (CORUM) [PMID 12226669]; PRPF31 (CORUM) [PMID 12226669]; PRPF4 (CORUM) [PMID 12226669]; PRPF40A (CORUM) [PMID 12226669]; PRPF6 (CORUM) [PMID 12226669]; PRPF8 (CORUM) [PMID 12226669]; RBM15 (CORUM) [PMID 12226669].
PUF60 is in a complex with RBM17 (CORUM) [PMID 12226669, 12234937]; RBM22 (CORUM) [PMID 12226669]; RBM25 (CORUM) [PMID 12226669]; RBM39 (CORUM) [PMID 12226669]; RBM8A (CORUM) [PMID 12226669]; RNPS1 (CORUM) [PMID 12226669]; SART1 (CORUM) [PMID 12226669]; SF1 (CORUM) [PMID 12226669]; SF3A1 (CORUM) [PMID 12226669, 12234937]; SF3A2 (CORUM) [PMID 12226669, 12234937]; SF3A3 (CORUM) [PMID 12226669, 12234937]; SF3B1 (CORUM) [PMID 12226669, 12234937]; SF3B2 (CORUM) [PMID 12226669, 12234937]; SF3B3 (CORUM) [PMID 12226669, 12234937]; SF3B4 (CORUM) [PMID 12226669, 12234937]; SF3B5 (CORUM) [PMID 12234937]; SF3B6 (CORUM) [PMID 12226669, 12234937]; SLU7 (CORUM) [PMID 12226669]; SMNDC1 (CORUM) [PMID 12226669, 12234937]; SMU1 (CORUM) [PMID 12226669]; SNRNP200 (CORUM) [PMID 12226669]; SNRNP27 (CORUM) [PMID 12226669]; SNRNP40 (CORUM) [PMID 12226669]; SNRNP70 (CORUM) [PMID 12226669]; SNRPA (CORUM) [PMID 12226669].
PUF60 is in a complex with SNRPA1 (CORUM) [PMID 12226669, 12234937]; SNRPB (CORUM) [PMID 12226669, 12234937]; SNRPB2 (CORUM) [PMID 12226669, 12234937]; SNRPC (CORUM) [PMID 12226669]; SNRPD1 (CORUM) [PMID 12226669, 12234937]; SNRPD2 (CORUM) [PMID 12226669, 12234937]; SNRPD3 (CORUM) [PMID 12226669, 12234937]; SNRPE (CORUM) [PMID 12226669, 12234937]; SNRPF (CORUM) [PMID 12226669, 12234937]; SNRPG (CORUM) [PMID 12226669, 12234937]; SNU13 (CORUM) [PMID 12226669]; SNW1 (CORUM) [PMID 12226669]; SPEN (CORUM) [PMID 12226669]; SRRM1 (CORUM) [PMID 12226669]; SRRM2 (CORUM) [PMID 12226669]; SRRT (CORUM) [PMID 12226669]; SRSF1 (CORUM) [PMID 12226669, 12234937]; SRSF11 (CORUM) [PMID 12226669]; SRSF2 (CORUM) [PMID 12226669]; SRSF3 (CORUM) [PMID 12226669]; SRSF4 (CORUM) [PMID 12226669]; SRSF5 (CORUM) [PMID 12226669]; SRSF6 (CORUM) [PMID 12226669]; SRSF7 (CORUM) [PMID 12226669]; SRSF9 (CORUM) [PMID 12226669].
PUF60 is in a complex with SYF2 (CORUM) [PMID 12226669]; TCERG1 (CORUM) [PMID 12226669]; TFIP11 (CORUM) [PMID 12226669]; THOC1 (CORUM) [PMID 12226669]; THOC2 (CORUM) [PMID 12226669]; THOC3 (CORUM) [PMID 12226669]; THOC5 (CORUM) [PMID 12226669]; THOC6 (CORUM) [PMID 12226669]; THOC7 (CORUM) [PMID 12226669]; TRA2B (CORUM) [PMID 12226669]; TRAP1 (CORUM) [PMID 12234937]; TRIR (CORUM) [PMID 12226669]; TXNL4A (CORUM) [PMID 12226669]; U2AF1 (CORUM) [PMID 12226669, 12234937]; U2AF2 (CORUM) [PMID 12226669, 12234937]; U2SURP (CORUM) [PMID 12226669, 12234937]; USP39 (CORUM) [PMID 12226669]; VIRMA (CORUM) [PMID 12226669]; WBP11 (CORUM) [PMID 12226669]; WTAP (CORUM) [PMID 12226669]; XAB2 (CORUM) [PMID 12226669]; ZNF207 (CORUM) [PMID 12226669].